GO term: negative regulation of triglyceride metabolic process
Species: Homo sapiens
Database: Gene Ontology annotations
Description: Any process that decreases the frequency, rate or extent of the chemical reactions and pathways involving triglyceride, any triester of glycerol.
Identifier: GO:0090209
Parent terms: is a negative regulation of lipid metabolic process; is a regulation of triglyceride metabolic process
Regulates: negatively regulates triglyceride metabolic process
Child terms with annotated genes: negative regulation of triglyceride biosynthetic process (6); negative regulation of triglyceride catabolic process (7)
Aspect: biological process
Evidence codes: IDA direct assay; ISS sequence or structural similarity

Genes annotated directly (3):
- CIDEC (cell death inducing DFFA like effector c): involved in, ISS
- MIR192 (microRNA 192): acts upstream of, IDA (occurs in hepatocyte) PMID:28483554
- SREBF1 (sterol regulatory element binding transcription factor 1): acts upstream of, IDA (occurs in hepatocyte) PMID:28483554

Further genes annotated to more specific terms (13):
- TMX1 (thioredoxin related transmembrane protein 1)
- GPLD1 (glycosylphosphatidylinositol specific phospholipase D1)
- SIRT1 (sirtuin 1)
- MIR30C1 (microRNA 30c-1)
- PLIN5 (perilipin 5)
- APOC1 (apolipoprotein C1)
- SORL1 (sortilin related receptor 1)
- SIK1 (salt inducible kinase 1)
- PLIN1 (perilipin 1)
- APOC3 (apolipoprotein C3)
- PAK4 (p21 (RAC1) activated kinase 4)
- FBXW7 (F-box and WD repeat domain containing 7)
- MIR548P (microRNA 548p)
